Gene list: translation initiation factor binding
Species: Homo sapiens
Database: Harmonizome dataset GO Molecular Function Annotations 2015
Description: Interacting selectively and non-covalently with a translation initiation factor, any polypeptide factor involved in the initiation of ribosome-mediated translation. (Gene Ontology, GO_0031369)
Link: http://amigo.geneontology.org/amigo/term/GO:0031369
Set type: molecular function

Genes (24):
EIF3C, TRIM32, EIF4EBP3, POLR2G, CELF1, RPS24, EIF4EBP2, ZPR1, DDX3X, EIF3B, EIF2B5, OTX2, HHEX, EIF3CL, EIF3F, POLR2D, EIF2B4, EIF4E, TBL2, LARP1, NCK1, LIN28A, EIF4EBP1, EIF3M
